Peritoneal_cavity
Homo sapiens, Enrichr library Jensen TISSUES

Set type: genes or proteins expressed in a tissue or cell type
Resource: http://tissues.jensenlab.org/

Genes (18):
ALB, CCL2, CD4, CD5, CD8A, CXCL8, ICAM1, IL10, IL1B, IL2, IL5, IL6, ITGAM, ITGAX, PPARGC1B, TGFB1, TNF, VEGFA
